Organism: Mus musculus
Source: miEAA, GO Annotations indirect mature

microRNAs (7):
- mmu-miR-17-5p
- mmu-miR-185-5p
- mmu-miR-1943-5p
- mmu-miR-20a-5p
- mmu-miR-31-5p
- mmu-miR-3473a
- mmu-miR-882

microRNA set: regulation of saliva secretion (GO:0046877)
